Organism: Mus musculus (genes given as human orthologs)
Source: Harmonizome dataset MPO Gene-Phenotype Associations
Set type: phenotype
Association: gene-phenotype associations from phenotyping studies of knockout mice
Measurement: association by various assays depending on phenotype

Genes (196):
ABCC8, ACADVL, ADCYAP1R1, ADIPOQ, ADIPOR1, ADIPOR2, ADRA1B, AGL, AKT2, ALX3, APOE, ASIP, ATG3, BAD, BBS5, BGLAP, BSCL2, CACNA1D, CACNA1E, CADPS2, CARTPT, CAVIN1, CCDC80, CCL13, CD38,
CEACAM1, CEBPA, CEP19, CHGB, CISD2, CLOCK, COL4A5, COL5A3, CPAP, CPE, CREBBP, CRH, CRTC1, CSPG4, CXCL14, CYB5R4, CYP11B2, CYP19A1, DDIT3, E2F1, EIF2AK3, ERO1B, ESR1, FAM3B, FEM1B,
FFAR2, FFAR3, FFAR4, FGF21, FGL1, FKBP1B, FOXA1, FOXO3, GCK, GCKR, GEM, GIPR, GLIS3, GLP1R, GNAS, GPBAR1, GPER1, GPR26, GSTA4, GUCY2C, GYS2, HDC, HERPUD1, HIPK3, HMGA1,
HMGN3, HNF4A, HTR2C, IDE, IFT88, IGFBP4, IL10RB, IL1R1, IL6, ILDR2, INS, INSL5, INSR, IP6K1, IRS1, IRS2, IRS4, KCNJ11, KMT2B, KPTN, LCMT1, LDLR, LEP, LEPR, LPIN1,
LRP5, MAFA, MAPKBP1, MGAT4A, MRAP2, MRPS5, MTMR3, NAMPT, NCOA3, NCOA5, NEUROG3, NKIRAS2, NNT, NOCT, NPY1R, NPY6RP, NR1H4, OMA1, ONECUT1, OSMR, P2RX6, PAM, PAX6, PBX1, PCBD1,
PCSK2, PDPK1, PDX1, PFKM, PIK3CA, PIK3CB, PLA2G4A, PLIN1, PLSCR3, POMC, PPARG, PPM1D, PPP1R3A, PPP1R3C, PREX2, PRKAA2, PRKAB1, PRKAB2, PRKCD, PRKCI, PRLH, PRLR, PTPRN, PTPRN2, PYY,
RAPGEF3, RARRES2, RASGRF1, RBM4, RBM4B, REG3A, RGPD1, RGS10, RGS7, RIMS2, RPH3AL, RPS6, RPS6KA3, RPS6KB1, SEC16B, SEC61A1, SERP1, SERTAD1, SESN2, SGMS1, SH2B1, SIDT2, SLC17A5, SLC19A2, SLC25A4,
SLC2A4, SLC30A8, SLX4, SOCS2, SOX4, SQSTM1, STEAP4, STX4, STXBP3, TBC1D4, TCF7L2, TERF2IP, TGM2, THRA, TRIB1, TYK2, UNC13A, USP22, VIPR1, WFS1, ZEB1

Set: impaired glucose tolerance
Link: http://www.informatics.jax.org/searches/Phat.cgi?id=MP:0005293
